# skeletal system development

Organism: Homo sapiens
Source: Harmonizome dataset GO Biological Process Annotations 2023
Set type: biological process
Association: gene-biological process associations from curated gene annotations
Measurement: association by literature curation

The process whose specific outcome is the progression of the skeleton over time, from its formation to the mature structure. The skeleton is the bony framework of the body in vertebrates (endoskeleton) or the hard outer envelope of insects (exoskeleton or dermoskeleton). (Gene Ontology, GO_0001501)

Genes (150):
ACAN, ADAMTS4, AHSG, AKAP13, ALPL, ALX4, ANKH, ANKRD11, ARSL, ATP7A, BGLAP, BMP1, BMP2, BMP3, BMP5, BMP6, BMP7, BMP8B, BPNT2, BTF3P11, CD44, CDH11, CHD7, CHI3L1, CHRD,
CLEC3A, CMKLR1, CNMD, COL10A1, COL11A2, COL13A1, COL18A1, COL19A1, COL1A1, COL1A2, COL27A1, COL2A1, COL9A2, COMP, CREB3L2, DDRGK1, DEAF1, DLL3, DLX5, DLX6, DYM, EIF2AK3, EN1, EPYC, ETS2,
EVC, EXT1, EXTL1, FBN1, FGF8, FGFR1, FGFR2, FGFR3, FRZB, GDF10, GDF11, GDF2, GDF3, GHRL, GJA1, GLI2, GNAS, GUSBP3, HES5, HHIP, HOXA11, HOXA13, HOXD3, HYAL1, HYAL2,
IGF1, IHH, IL17F, INHA, ITGB8, KIAA1217, LAMA5, LECT2, MATN3, MEPE, MMP14, MMP16, MYOC, NKX3-2, NOG, NOTUM, NPR3, OGN, OPTC, P3H1, PAPSS1, PAX1, PCSK5, PHEX, PITX1,
PKD1, PKDCC, PLS3, POLR2D, PPIB, PRDX1, PRELP, PTGER4, PTH, PTH1R, PTHLH, RAB33B, RFLNA, RFLNB, RPL13, RPS6KA3, SH3PXD2B, SHOX, SHOX2, SLC10A7, SNORC, SOX5, SOX6, SOX9, SPAM1,
SPEF2, SPP2, STC1, SULF1, SULF2, TBX3, TBX4, TCOF1, TEAD4, TGFB2, TGFBR1, TGM2, TLL1, TRAPPC2, TRIP11, TRPS1, UCMA, UFD1, VKORC1, WNT1, WNT11, WNT5A, WWOX, XYLT1, ZBTB16

Link: http://amigo.geneontology.org/amigo/term/GO_0001501
